CPSF4 (Homo sapiens): relations recorded in curated interaction databases

CPSF4 interacts with AHCYL1 (BioGRID) [PMID 33961781]; AHCYL2 (BioGRID) [PMID 33961781]; ALDH1A1 (BioGRID) [PMID 33961781]; ANKRD49 (IntAct/BioGRID) [PMID 28514442]; AR (BioGRID) [PMID 33640491]; ARHGAP26 (IntAct/BioGRID) [PMID 32203420]; ATG16L1 (BioGRID) [PMID 30196744]; BCAR1 (BioGRID) [PMID 33001583]; C8orf33 (BioGRID) [PMID 35271311]; CAPZB (BioGRID) [PMID 35271311]; CCDC8 (BioGRID) [PMID 24711643]; CDC73 (IntAct/DIP/BioGRID) [PMID 19136632]; CELF1 (BioGRID) [PMID 29395067]; CLK2 (IntAct/BioGRID) [PMID 23602568]; COPS7B (BioGRID) [PMID 33961781]; CPSF1 (IntAct/DIP/BioGRID) [PMID 19136632, 24981860, 26344197, 28514442, 29358758, 29395067 and 4 more]; CPSF2 (IntAct/DIP/BioGRID) [PMID 19136632, 24981860, 26344197, 28514442, 33961781, 35177536 and 1 more]; CPSF3 (IntAct/DIP/BioGRID) [PMID 19136632, 24981860, 26496610, 28514442, 33961781, 35177536 and 1 more]; CPSF6 (BioGRID) [PMID 35271311]; CREBBP (BioGRID) [PMID 26628108]; CSNK1A1 (BioGRID) [PMID 35831314]; CSTF2 (IntAct/DIP/BioGRID) [PMID 19136632, 24981860, 28514442]; CSTF2T (BioGRID) [PMID 14749727]; CSTF3 (DIP) [PMID 19136632]; EAF1 (IntAct/BioGRID) [PMID 26186194, 28514442, 33961781].
CPSF4 interacts with ECT2 (BioGRID) [PMID 22990118]; ESR1 (IntAct/BioGRID) [PMID 31527615]; ESR2 (BioGRID) [PMID 29509190]; EZH2 (BioGRID) [PMID 27634302]; FIP1L1 (IntAct/BioGRID/HPRD) [PMID 14749727, 16189514, 24981860, 25416956, 26496610, 28514442 and 6 more]; GATA1 (IntAct/BioGRID) [PMID 35140242]; GATA4 (BioGRID) [PMID 35182466]; H4C1 (BioGRID) [PMID 30804502]; H4C11 (BioGRID) [PMID 30804502]; H4C12 (BioGRID) [PMID 30804502]; H4C13 (BioGRID) [PMID 30804502]; H4C14 (BioGRID) [PMID 30804502]; H4C15 (BioGRID) [PMID 30804502]; H4C16 (BioGRID) [PMID 30804502]; H4C2 (BioGRID) [PMID 30804502]; H4C3 (BioGRID) [PMID 30804502]; H4C4 (BioGRID) [PMID 30804502]; H4C5 (BioGRID) [PMID 30804502]; H4C6 (BioGRID) [PMID 30804502]; H4C8 (BioGRID) [PMID 30804502]; H4C9 (BioGRID) [PMID 30804502]; HDLBP (BioGRID) [PMID 36244648]; HECTD1 (BioGRID) [PMID 29511261]; HTRA4 (IntAct/BioGRID) [PMID 28514442, 33961781]; JMJD6 (IntAct/BioGRID) [PMID 28514442, 33961781].
CPSF4 interacts with KLK6 (IntAct/BioGRID) [PMID 28514442]; LIN28A (IntAct) [PMID 34816099]; LZTS2 (IntAct/BioGRID) [PMID 28514442, 33961781]; MALL (BioGRID) [PMID 33961781]; MAPKAPK2 (BioGRID) [PMID 33961781]; MARK3 (IntAct/HPRD) [PMID 16169070]; MDC1 (BioGRID) [PMID 22990118]; MEOX2 (IntAct/BioGRID) [PMID 25416956]; MID2 (IntAct/BioGRID) [PMID 32296183]; MIR19A (BioGRID) [PMID 28431233]; MIR19B1 (BioGRID) [PMID 28431233]; MIR92A2 (BioGRID) [PMID 28431233]; MRPS17 (BioGRID) [PMID 33961781]; MYC (BioGRID) [PMID 30415952]; MYCN (BioGRID) [PMID 35013218]; MYOG (IntAct/BioGRID) [PMID 32296183]; NBEAL2 (IntAct) [PMID 29187380]; NEK4 (IntAct/BioGRID) [PMID 25798074]; NOP53 (BioGRID) [PMID 24981860]; NPM1 (IntAct/BioGRID) [PMID 21822216]; NUAK1 (IntAct/BioGRID) [PMID 32707033]; NUDCD1 (IntAct) [PMID 29021621]; NXF1 (BioGRID) [PMID 29395067]; P4HA1 (BioGRID) [PMID 33961781]; P4HA2 (IntAct/BioGRID) [PMID 28514442, 33961781].
CPSF4 interacts with PIK3R2 (IntAct) [PMID 28169297]; PLEKHA4 (BioGRID) [PMID 31091453]; POLR1C (BioGRID) [PMID 35271311]; PPIE (BioGRID) [PMID 27684187]; RAD18 (BioGRID) [PMID 31076518]; RAF1 (BioGRID) [PMID 36244648]; RANGAP1 (BioGRID) [PMID 26344197]; RARA (BioGRID) [PMID 21822216]; RBBP6 (BioGRID) [PMID 25319826]; SCRIB (IntAct) [PMID 23853584]; SKIC8 (DIP) [PMID 19136632]; SLC12A9 (HPRD) [PMID 11060040]; SMARCA5 (BioGRID) [PMID 35831314]; SMYD2 (IntAct/BioGRID) [PMID 28514442, 33961781]; SNRNP70 (BioGRID) [PMID 29802200]; SNW1 (IntAct/BioGRID) [PMID 20467437]; SOX2 (BioGRID) [PMID 34732716]; SP7 (IntAct/BioGRID) [PMID 35140242]; SRSF3 (BioGRID) [PMID 33961781]; SRSF4 (BioGRID) [PMID 33961781]; SRSF7 (BioGRID) [PMID 33961781]; SYMPK (IntAct/DIP/BioGRID) [PMID 19136632, 24981860, 26344197, 26496610, 28514442, 33961781 and 1 more]; TADA1 (BioGRID) [PMID 33961781]; TAF1 (BIND) [PMID 12808131]; TGOLN2 (BioGRID) [PMID 35696571].
CPSF4 interacts with TIPARP (BioGRID) [PMID 35439318]; TNIP2 (BioGRID) [PMID 27609421]; TRIM25 (IntAct) [PMID 23853584]; TTYH1 (IntAct/BioGRID) [PMID 28514442]; TUT1 (IntAct) [PMID 21102410]; UBE3D (BioGRID) [PMID 24981860]; WDR33 (IntAct/BioGRID) [PMID 24981860, 26344197, 28514442, 29274231, 29358758, 29540792 and 2 more]; WRAP73 (IntAct) [PMID 26545777]; XPO1 (BioGRID) [PMID 26673895]; ZC3H18 (IntAct/BioGRID) [PMID 28514442, 29298432, 33961781]; ZRANB1 (BioGRID) [PMID 35944360].
CPSF4 is affected by zinc(2+) (IntAct) [PMID 14681455, 29208711, 29358758, 33122294, 35177536].
CPSF4 is in a complex with CPSF1 (IntAct/CORUM) [PMID 14681455, 14749727, 29208711, 29358758, 33122294, 35177536]; CPSF2 (IntAct/CORUM) [PMID 14681455, 14749727, 29208711, 29358758, 33122294, 35177536]; CPSF3 (IntAct/CORUM) [PMID 14681455, 14749727, 29208711, 29358758, 33122294, 35177536]; FIP1L1 (IntAct/CORUM) [PMID 14681455, 14749727, 29208711, 29358758, 33122294, 35177536]; SYMPK (IntAct) [PMID 14681455, 29208711, 29358758, 33122294, 35177536]; WDR33 (IntAct) [PMID 14681455, 29208711, 29358758, 33122294, 35177536].